DACH1 20351289 ChIP-Seq MDA-MB-231 Human
Homo sapiens, Enrichr library ChEA 2022

Study: PMID:20351289
Set type: target genes near binding peaks of a transcription factor in ChIP experiments
Resource: https://maayanlab.cloud/chea3/

Genes (1338):
ABCA3, ABCB6, ABCB9, ABCF3, ABHD3, ABHD5, ABTB2, ACACA, ACAD10, ACADM, ACAP2, ACBD5, ACER3, ACP1, ACP2, ACTN3, ACTR10, ACTR1A, ADAM15, ADAM17, ADAMTSL4, ADAT2, ADCK5, ADCY3, ADD1,
ADI1, ADIPOR2, ADNP, ADRM1, AGBL5, AGFG1, AGL, AHCYL1, AKAP10, AKAP8, AKIRIN1, AKR1B1, ALAS1, ALCAM, ALDH3A2, ALDOA, ALG3, ALKBH2, ALKBH3, ALKBH5, ALOXE3, AMDHD2, AMN1, AMZ2, ANKFY1,
ANKMY2, ANKRD13D, ANKRD16, ANKRD26, ANKRD52, ANXA11, AP2A1, AP2A2, APOM, AQP11, ARF3, ARF6, ARFIP2, ARFRP1, ARHGDIA, ARHGEF12, ARHGEF17, ARID2, ARIH1, ARL1, ARL15, ARL16, ARL3, ARL6IP1, ARMC6,
ARPC1A, ARPC5L, ARRB1, ARRDC2, ARV1, ASAP2, ASB13, ASF1B, ASH1L, ASPSCR1, ASXL1, ASXL2, ATG12, ATG16L2, ATG4D, ATIC, ATL2, ATP11B, ATP2A2, ATP6V0A1, ATP9B, ATXN2L, AURKA, AURKAIP1, AVPI1,
B3GALT4, B3GAT3, B4GALT3, B4GALT5, B4GALT7, BACH1, BAD, BAIAP2L1, BANP, BAX, BCAR3, BCL2L1, BECN1, BICC1, BICD2, BIRC6, BLMH, BMPR1A, BMS1, BOLA1, BOP1, BRAP, BRD9, BTBD10, BTF3,
BUB3, BUD13, BYSL, C2CD3, C8G, CA10, CALM2, CALM3, CAMK1D, CANT1, CANX, CAPN7, CAPNS1, CASKIN2, CBFB, CBLL1, CBX3, CC2D1A, CCDC107, CCDC127, CCDC137, CCDC142, CCDC40, CCDC43, CCDC47,
CCDC57, CCDC59, CCDC83, CCDC85B, CCDC87, CCDC90B, CCDC92, CCDC97, CCND3, CCNF, CCR10, CCS, CCT2, CD320, CD47, CDC34, CDC42EP4, CDCA3, CDCA5, CDCA7, CDCA7L, CDK2AP2, CDK3, CDK4, CDK5RAP1,
CDKN2AIP, CDT1, CEBPA, CEBPB, CENPB, CEP250, CEP57, CES2, CHD1L, CHD9, CHKA, CHMP1A, CHMP2A, CHMP4A, CHMP4B, CHPF, CHRAC1, CHST11, CIAPIN1, CITED2, CKAP4, CKS2, CLCN2, CLCN6, CLCN7,
CLDN1, CLDN6, CLEC16A, CLOCK, CLTB, CLTC, CNNM2, CNOT2, CNOT3, CNPY4, CNTD1, COG1, COG8, COMMD3, COMMD5, COMMD7, COMTD1, COPS7B, COQ9, CORO1C, CORO7, CPEB2, CPEB3, CPSF1, CPSF3,
CPSF6, CREB3, CREB3L4, CREBZF, CRELD1, CRIM1, CRIPT, CRY1, CSF3, CSGALNACT2, CSNK1A1, CSNK1G2, CSRP2, CSTB, CSTF1, CTBP1, CTDSP1, CTNS, CTSC, CUL4A, CUL9, CYB561, CYC1, CYP1B1, CYTH1,
CYTH2, CYTH3, DALRD3, DAPK3, DAZAP1, DBNL, DCBLD2, DCP1A, DCUN1D1, DDB1, DDIT4, DDX20, DDX5, DDX50, DDX51, DDX54, DDX55, DEDD2, DEF6, DENND2A, DENND3, DENR, DERL2, DGAT1, DGAT2,
DIDO1, DIP2A, DLAT, DLG4, DLL4, DNAH2, DNAJB1, DNAJC27, DNAJC5, DNMBP, DNMT1, DNMT3A, DNTTIP1, DNTTIP2, DOCK5, DOHH, DPF2, DPH3, DPY19L4, DPY30, DRC10, DRC9, DSCC1, DTNB, DUSP1,
DUSP12, DUSP14, DUSP22, DUSP4, DVL2, DYNC1LI1, DYNC1LI2, DYNLL1, DYNLL2, E2F4, E2F6, E2F7, ECE2, ECH1, EDC4, EDEM2, EEF1A1, EEF1D, EEPD1, EIF2B1, EIF2B4, EIF3G, EIF4A2, EIF6, ELAC2,
ELMOD3, EME1, EME2, ENC1, ENDOD1, ENO1, EPAS1, EPHA2, EPHA4, EPN1, EPS8L2, ERC1, ERP29, ERRFI1, ESR2, ETFB, ETHE1, EXOSC4, EXOSC5, EXT1, EZH1, FADD, FADS2, FAF2, FAM131A,
FAM149B1, FAM161B, FAM20C, FAM53A, FAM76B, FANCI, FASN, FASTKD3, FASTKD4, FAT1, FAT4, FBXL15, FBXL17, FBXL20, FBXL6, FBXO31, FBXO45, FBXO5, FBXW2, FBXW5, FBXW9, FCHSD2, FDPS, FEM1B, FIBP,
FKBP14, FKBP9, FLOT1, FLVCR2, FMNL3, FOSL1, FOXA3, FOXH1, FOXJ2, FOXK1, FOXK2, FOXN3, FOXQ1, FRAT1, FRAT2, FRG1, FSCN1, FTL, FUT4, FXR1, FYTTD1, FZD2, G0S2, GAA, GADD45B,
GAK, GDF5, GDF9, GDPD5, GEMIN4, GEMIN7, GEN1, GFAP, GGA3, GGCT, GIT1, GLB1L, GLCE, GLI3, GLMN, GLUD1, GMEB2, GNE, GNPTAB, GNPTG, GOLGA3, GOLGA4, GPAA1, GPATCH8, GPBP1,
GPR137, GPT2, GRB2, GRK4, GRK6, GSDMC, GSK3B, GSS, GSTO2, GTF2H1, GTF2H3, GTF3A, GTF3C3, GTPBP4, GZF1, HDAC2, HDAC4, HEATR5B, HECTD2, HERPUD2, HES1, HINT1, HIPK2, HIRA, HIRIP3,
HM13, HMGA1, HMGA2, HMGN4, HNRNPAB, HNRNPH3, HNRNPK, HNRNPUL2, HOOK2, HPS4, HPS5, HSF1, HSP90AB1, HSP90B1, HSPA1B, HSPA4, HSPA6, HSPD1, HSPE1, ICAM5, ID1, IDE, IFI27L1, IFT122, IFT57,
IGF2BP2, IGF2BP3, IGF2R, IGHMBP2, IKZF5, IL4I1, ILF2, ILF3, ILK, ILKAP, IMMT, IMPA2, INHA, INO80, INPP5F, INSR, INTS1, INVS, IREB2, IRF2BP1, IRF2BP2, IRGQ, ISCU, ITGA3, ITGAV,
ITGB5, JAGN1, JMJD4, JMJD6, JRKL, JUNB, JUND, KBTBD2, KBTBD3, KBTBD4, KCNB1, KCNC4, KCNMB4, KCTD10, KCTD11, KCTD13, KCTD5, KHDRBS3, KHK, KIAA1958, KIF11, KIF21A, KIF9, KIFC2, KLC4,
KLF15, KLF16, KLF7, KLHL18, KLHL32, KPNB1, KRABD2, KRCC1, LAMA3, LAPTM4A, LASP1, LDLR, LENG8, LETM1, LETMD1, LHB, LIPA, LMBRD2, LMLN, LMNB1, LOXL4, LRCH3, LRP6, LRPAP1, LRRC14,
LRRC24, LRRC46, LRRC8A, LRRC8B, LRSAM1, LRTOMT, LSG1, LSM14A, LSM14B, MAEA, MAF1, MAFA, MAFG, MAGEF1, MAGI3, MAGOH, MAK16, MAN1A2, MANBAL, MAP1S, MAP2K2, MAP2K7, MAP3K11, MAP3K3, MAPK1IP1L,
MAPK8IP3, MAPKAPK5, MAPKBP1, MAT2A, MAZ, MBD4, MBOAT2, MBTPS1, MCM2, MCOLN1, MDGA1, MDH2, MEA1, MED12L, MED13, MED26, MEF2A, MEF2B, MEIG1, MELK, MEPCE, MFSD11, MGA, MGAT5B, MIF4GD,
MKRN2, MKS1, MLEC, MLLT10, MLXIP, MMAA, MMS19, MOCS3, MOV10, MPDU1, MRPL10, MRPL12, MRPL17, MRPL21, MRPL32, MRPL36, MRPL44, MRPL49, MRPL51, MRPL53, MRPS18B, MRPS23, MRPS24, MRPS33, MRPS34,
MRPS7, MSL2, MT2A, MTBP, MTCH1, MTCH2, MTF2, MTHFS, MTMR2, MTRR, MUC1, MVK, MXD4, MYL6, MYLIP, MYNN, MYO18A, MYO19, MYPOP, N4BP2, NAB2, NAIF1, NANP, NANS, NAPB,
NAV2, NBPF1, NCAPD2, NCAPD3, NCBP2, NCOA3, NCOA5, NCOR1, NDRG1, NDST2, NDUFB1, NDUFB2, NDUFS3, NDUFS6, NDUFS7, NECAB3, NEDD1, NEK4, NEURL2, NFE2L1, NFE2L3, NFKBIB, NFS1, NFYA, NIN,
NIPBL, NKIRAS1, NME1-NME2, NME3, NOC4L, NOG, NOL7, NOL9, NOP14, NOP2, NOTCH1, NOXA1, NPAS2, NPC1, NPDC1, NPM1, NR1H3, NR2C2, NR4A3, NRP2, NSUN2, NT5C, NT5DC2, NT5DC3, NT5E,
NUCB2, NUDT16, NUDT3, NUFIP2, NUP214, NUP37, NUP62, NUP85, NUTF2, NXF1, OGDH, OGFRL1, OMA1, OPA1, OPLAH, OPRL1, ORMDL1, OSBPL1A, OSBPL3, OSBPL8, OTUD1, OVCA2, OXNAD1, OXSM, P4HB,
PAAF1, PABPC4, PACS1, PAF1, PAFAH1B1, PAK1, PAK2, PANK3, PARD6A, PARD6B, PARP2, PARP6, PAWR, PCBP1, PCBP2, PCGF2, PCGF3, PCID2, PCIF1, PCMTD2, PCNT, PDCD10, PDCD5, PDCD6, PDE4A,
PDK1, PDK2, PDRG1, PEBP1, PELI2, PEX12, PEX3, PEX6, PFN2, PFN4, PGAM1, PGAM5, PHF1, PHF14, PHKG2, PHLDA1, PHTF1, PIGG, PIGH, PIGL, PIGW, PIGX, PIGZ, PIM1, PLAG1,
PLAGL2, PLCD3, PLEKHA8, PLEKHM3, PLK2, PMF1, PMS2, PNMA1, PNPT1, POFUT1, POFUT2, POLD1, POLDIP2, POLDIP3, POLG, POLH, POLR1A, POLR2A, POLR2C, POLR2E, POLR2H, POLR2L, POLR3E, POMT2, PPARD,
PPFIA3, PPIA, PPIL4, PPM1G, PPM1M, PPP1R12A, PPP1R3D, PPP1R9B, PPP2R5A, PPP4R1, PPP5C, PPWD1, PRCP, PRDM10, PRDM4, PRDX2, PRKAB1, PRKAB2, PRKCA, PRKCE, PRKCQ, PRMT1, PRMT5, PRMT6, PSMA7,
PSMB3, PSMC3IP, PSMC4, PSMD3, PSME3, PSME4, PSMG1, PTBP1, PTDSS2, PTEN, PTK2, PTK6, PTMA, PTPN1, PTPN21, PTPRE, PTS, PUF60, PUM2, PURB, PUS1, PVR, PYY, QTGAL, RAB11A,
RAB21, RAB33B, RAB34, RAB35, RAB3IP, RAB6A, RABGEF1, RABGGTB, RABIF, RAC3, RAD23A, RAD23B, RAD9A, RAD9B, RAI14, RALA, RALY, RAN, RAP1B, RAPGEF1, RBBP4, RBKS, RBM18, RBM34, RBM39,
RBM45, RBM4B, RECQL4, REEP3, REL, RELA, RERG, REV1, REXO1, RFC1, RFXANK, RGL2, RGS9BP, RHBDD1, RHOF, RIC8B, RMI1, RMND5B, RNASEK, RNF114, RNF126, RNF130, RNF8, ROCK2, RP9,
RPAIN, RPAP2, RPAP3, RPL10A, RPL12, RPL15, RPL18, RPL26L1, RPL27, RPL28, RPL36AL, RPL38, RPL39L, RPL5, RPP21, RPRD1B, RPS14, RPS21, RPS5, RPS7, RPS9, RRAS, RRP8, RSAD1, RSF1,
RSPRY1, RTN4RL2, RTTN, RUFY2, S100A13, SACK1D, SACK1E, SACM1L, SAMD10, SAMD4A, SAR1A, SAR1B, SART3, SAV1, SCAF1, SCAMP3, SCAMP5, SCLY, SCO1, SCRIB, SCRN1, SCRN2, SDC1, SDC4, SDHA,
SEC14L1, SEC22C, SEC61A2, SEC61G, SEC62, SEL1L, SEMA7A, SENP3, SERINC3, SERPINE2, SERPINH1, SERPINI1, SERTAD2, SESN1, SETD5, SF3B2, SFT2D1, SFXN2, SGMS1, SGPP1, SGTA, SH2B3, SH2D4B, SH2D6, SH3BGR,
SH3YL1, SHARPIN, SHOC2, SIRT1, SIRT5, SIX1, SIX5, SKAP2, SKI, SKP2, SLBP, SLC12A2, SLC16A6, SLC17A9, SLC20A1, SLC22A15, SLC22A4, SLC25A10, SLC25A19, SLC25A22, SLC25A24, SLC25A25, SLC25A28, SLC25A32, SLC29A2,
SLC2A4, SLC33A2, SLC35B1, SLC38A10, SLC39A3, SLC39A7, SLC44A1, SLC5A6, SLC7A6, SLC9A5, SLITRK5, SLK, SMAD3, SMARCA2, SMARCA4, SMARCC2, SMARCD2, SMARCE1, SMG6, SMPD1, SMURF2, SNAI1, SNAPC1, SNAPC2, SNAPC5,
SNRPD1, SNX14, SNX17, SOAT1, SOCS3, SOCS4, SOS1, SOS2, SOST, SP4, SPAG7, SPAG9, SPATA20, SPHK2, SPOP, SPSB3, SPTY2D1, SQSTM1, SRCAP, SRGAP1, SRP68, SRPK1, SRRD, SRRM2, SS18L1,
SSBP1, SSBP2, SSH1, SSH2, SSNA1, SSPN, ST3GAL1, ST7L, STAMBPL1, STARD10, STIP1, STK10, STK32C, STT3B, STX16, SUFU, SUMF2, SUV39H2, SVIL, SYCE2, SYDE2, SYNGR2, SYNGR4, SYNM, TAF10,
TAF4, TAF6, TAOK1, TARBP2, TAS1R1, TBC1D16, TBC1D17, TBC1D20, TBC1D23, TBC1D5, TBCC, TBL1XR1, TBX6, TBXAS1, TCF19, TCHP, TCIRG1, TCTN1, TDG, TEAD1, TEAD3, TFAM, TFAP2C, TFPT, TFRC,
THAP2, THAP8, THBD, THBS3, THOC6, TIGD5, TIGD7, TIMP2, TINF2, TIPARP, TK1, TLCD2, TM2D3, TM4SF19, TM9SF1, TM9SF2, TM9SF3, TMED4, TMEM101, TMEM116, TMEM120B, TMEM131, TMEM134, TMEM143, TMEM147,
TMEM175, TMEM179B, TMEM198, TMEM41A, TMEM65, TMEM80, TMEM92, TMEM9B, TMPO, TMSB10, TMTC3, TMX1, TNIK, TNK2, TNNC2, TOB2, TOLLIP, TOMM34, TOMM6, TOP1, TP53BP2, TRA2A, TRA2B, TRAF2, TRAF4,
TRAF6, TRAF7, TRAFD1, TRAM2, TRAPPC1, TRAPPC10, TRAPPC5, TRERF1, TRIB1, TRIB2, TRIM25, TRIM26, TRIM37, TRIM41, TRIM46, TRIM47, TRIM52, TRIM7, TRIM8, TRIP13, TRMT5, TRPC4AP, TRPM7, TSEN54, TSLIG1,
TSNARE1, TSPAN4, TSSC4, TSSK6, TTC13, TTC7A, TTC9C, TTLL7, TUBA1C, TUBB2A, TUFT1, TULP3, TUSC2, TWSG1, TXN, TXNIP, UBA2, UBE2G2, UBE2K, UBE2Q1, UBE2V1, UBE2Z, UBE3C, UBTD1, UBTF,
UBXN7, UGCG, UGP2, UNC13D, UNC50, USP1, USP12, USP15, USP22, USP24, USP3, USP31, USP34, USP36, USP4, USP42, USP5, UTP23, VAPA, VAPB, VASP, VCL, VDAC2, VEZF1, VPS16,
VPS26B, VPS28, VPS29, VPS35, VPS37B, VPS53, VRK3, VSNL1, VTI1B, WAC, WARS2, WASL, WBP2, WDFY2, WDR37, WDR53, WDR54, WDR62, WDR74, WDR81, WDR89, WDR90, WFDC3, WIPI2, WNK1,
WTAP, WWC2, XPOT, XRN2, YAP1, YARS2, YIF1A, YME1L1, YWHAG, YWHAQ, ZBTB1, ZBTB11, ZBTB12, ZBTB25, ZBTB35, ZBTB39, ZBTB4, ZBTB45, ZBTB5, ZC3H10, ZC3H3, ZC3H6, ZCCHC8, ZCWPW1, ZDHHC16,
ZDHHC3, ZER1, ZFAND3, ZFAT, ZFP2, ZFP30, ZFP36L1, ZFPL1, ZFR, ZFYVE21, ZFYVE27, ZGPAT, ZHX1, ZMAT3, ZMIZ1, ZMYND19, ZMYND8, ZNF114, ZNF133, ZNF146, ZNF18, ZNF207, ZNF236, ZNF248, ZNF250,
ZNF251, ZNF296, ZNF3, ZNF319, ZNF335, ZNF34, ZNF410, ZNF446, ZNF490, ZNF512B, ZNF517, ZNF526, ZNF527, ZNF565, ZNF576, ZNF579, ZNF580, ZNF583, ZNF594, ZNF639, ZNF653, ZNF696, ZNF7, ZNF706, ZNF75A,
ZNF76, ZNF768, ZNF770, ZNF775, ZNF783, ZNF787, ZNFX1, ZNHIT2, ZSWIM1, ZSWIM3, ZSWIM7, ZWINT, ZZZ3
